La Crosse virus L78: curated Gene Ontology annotations
Source: UniProt-GOA
Evidence codes: IDA direct assay; ISS sequence or structural similarity

host cell Golgi apparatus (cellular component, GO:0044177)
- L (RNA-directed RNA polymerase L): located in, ISS

host cell endoplasmic reticulum (cellular component, GO:0044165)
- L: located in, ISS

host cell endoplasmic reticulum-Golgi intermediate compartment (cellular component, GO:0044172)
- L: located in, ISS

RNA-templated viral transcription (biological process, GO:0039696)
- L: involved in, IDA PMID:23698297

negative stranded viral RNA replication (biological process, GO:0039689)
- L: involved in, IDA PMID:23698297

5'-3' RNA polymerase activity (molecular function, GO:0034062)
- L: enables, ISS
